# abnormal upper incisor morphology

Organism: Mus musculus
Source: Mouse Genome Informatics, Mammalian Phenotype annotations of single-gene genotypes

any structural anomaly of the upper set of long teeth that are the most anterior and prominent in the jaw

Genes whose perturbation gives this phenotype (9):
- Arl6 (ADP-ribosylation factor-like 6): Arl6<tm2Vcs>/Arl6<tm2Vcs> PMID:27170093
- Cdon (cell adhesion associated, oncogene regulated): Cdon<tm1Rsk>/Cdon<tm1Rsk> PMID:12620190; Cdon<tm2Rsk>/Cdon<tm2Rsk> PMID:12620190
- Nfic (nuclear factor I/C): Nfic<tm1Rmg>/Nfic<tm1Rmg> PMID:12529411
- Enam (enamelin): Enam<tm1.1Jcch>/Enam<+> PMID:18252720
- Tnn (tenascin N): Tnn<tm1b(KOMP)Wtsi>/Tnn<tm1b(KOMP)Wtsi> PMID:33552067
- Ptch1 (patched 1): Ptch1<mes>/Ptch1<mes> PMID:20018657
- Tbx1 (T-box 1): Tbx1<tm1Pa>/Tbx1<tm1Pa> PMID:11242110; Tbx1<tm1.1Dsr>/Tbx1<tm1.1Dsr> PMID:22371266
- Vax1 (ventral anterior homeobox 1): Vax1<tm1Pgr>/Vax1<tm1Pgr> PMID:10601036; Vax1<tm1Pgr>/Vax1<tm1Pgr> PMID:28771384
- Mmp14 (matrix metallopeptidase 14 (membrane-inserted)): Mmp14<tm1Ktry>/Mmp14<tm1Ktry> PMID:10737763

Further genes annotated to more specific terms (10):
Amelx, Antxr1, Dlx5, Evc2, Foxn3, Grem2, Lmna, Lrp6, Npr2, pc

Identifier: MP:0030137
Synonyms: abnormal maxillary incisor morphology; abnormal upper jaw incisor morphology
Parent terms: is a abnormal incisor morphology
Child terms with annotated genes: small upper incisors (7); long upper incisors (5); fused upper incisors (1)
